MORTALITY IN HEART FAILURE
Homo sapiens, Enrichr library GWAS Catalog 2025

Set type: genes mapped to variants associated with a trait
Resource: https://www.ebi.ac.uk/gwas

Genes (9):
- KCNK13 (potassium two pore domain channel subfamily K member 13)
- GPM6A (glycoprotein M6A)
- IFRD1 (interferon related developmental regulator 1)
- ADGRL1 (adhesion G protein-coupled receptor L1)
- PARVA (parvin alpha)
- OTUD7A (OTU deubiquitinase 7A)
- KCNMA1 (potassium calcium-activated channel subfamily M alpha 1)
- ADAMTS12 (ADAM metallopeptidase with thrombospondin type 1 motif 12)
- CMTM7 (CKLF like MARVEL transmembrane domain containing 7)
